# basal lamina

Organism: Danio rerio
Source: FishEnrichr library Anatomy GeneRIF Predicted zscore
Set type: genes predicted for the term from their co-expression with genes already linked to it

Genes (49):
- bhmt (betaine--homocysteine S-methyltransferase)
- boc (BOC cell adhesion associated, oncogene regulated)
- cdh2 (cadherin 2, type 1, N-cadherin (neuronal))
- cdon (cell adhesion associated, oncogene regulated)
- col12a1a (collagen, type XII, alpha 1a)
- col2a1a (collagen, type II, alpha 1a)
- col4a5 (collagen type IV alpha 5 chain)
- col4a6 (collagen, type IV, alpha 6)
- crabp2a (cellular retinoic acid binding protein 2, a)
- dld (deltaD)
- egfl6 (EGF like domain multiple 6)
- epha4a (eph receptor A4a)
- fbn3 (fibrillin 3)
- fgfr2 (fibroblast growth factor receptor 2)
- fras1 (Fraser extracellular matrix complex subunit 1)
- frem1b (Fras1 related extracellular matrix 1b)
- frem2a (FRAS1 related extracellular matrix 2a)
- frem3 (Fras1 related extracellular matrix 3)
- fzd2 (frizzled class receptor 2)
- gli1 (GLI family zinc finger 1)
- gli2a (GLI family zinc finger 2a)
- gli2b (GLI family zinc finger 2b)
- greb1 (growth regulating estrogen receptor binding 1)
- hmcn2 (hemicentin 2)
- hoxb1a (homeobox B1a)
- hoxd4a (homeobox D4a)
- isl2a (ISL LIM homeobox 2a)
- lama5 (laminin subunit alpha 5)
- lamb1a (laminin subunit beta 1a)
- mdka (midkine a)
- meis1b (Meis homeobox 1 b)
- mmp15b (matrix metallopeptidase 15b)
- net1 (neuroepithelial cell transforming 1)
- neurog1 (neurogenin 1)
- notch3 (notch receptor 3)
- nr2f1a (nuclear receptor subfamily 2, group F, member 1a)
- ntn2 (netrin 2)
- pou3f2b (POU class 3 homeobox 2b)
- ptch2 (patched 2)
- smo (smoothened, frizzled class receptor)
- sox9a (SRY-box transcription factor 9a)
- sparc (secreted protein, acidic, cysteine-rich (osteonectin))
- stac3 (SH3 and cysteine rich domain 3)
- tfap2a (transcription factor AP-2 alpha)
- thbs4b (thrombospondin 4b)
- wnt5b (wingless-type MMTV integration site family, member 5b)
- yap1 (Yes1 associated transcriptional regulator)
- zbtb16a (zinc finger and BTB domain containing 16a)
- znf503 (zinc finger protein 503)
